cell cycle switching, mitotic to meiotic cell cycle
Candidozyma auris, Gene Ontology annotations

The process in which a cell switches cell cycle mode from mitotic to meiotic division.

Identifier: GO:0051728
Synonyms: conversion to meiotic cell cycle; entry into meiotic cell cycle; initiation of meiotic cell cycle
Parent terms: is a negative regulation of mitotic cell cycle; is a positive regulation of meiotic cell cycle; is a cell cycle switching
Aspect: biological process
Evidence codes: IEA electronic annotation

Genes annotated directly (1):
- B9J08_005347: acts upstream of or within, IEA
